Organism: Schizosaccharomyces pombe
Source: PomBase single-locus phenotype annotations

Genes whose perturbation gives this phenotype (1):
- rng3 (UCS-domain protein Rng3): rng3+ (wild_type, Knockdown, microscopy) PMID:15504913; rng3+ (wild_type, Overexpression, microscopy) PMID:15504913

Phenotype: decreased cytokinesis
A cellular process phenotype observed in the vegetative growth phase of the life cycle in which the occurrence of mitotic cytokinesis is decreased.
Identifier: FYPO:0000418
Synonyms: decreased cytokinesis during vegetative growth; decreased mitotic cytokinesis; reduced cytokinesis
Parent terms: is a abnormal cytokinesis during vegetative growth
